Organism: Drosophila melanogaster
Source: FlyEnrichr library GO Biological Process GeneRIF
Set type: genes linked to the term through PubMed papers that mention both

Genes (12):
Coq2, Ggamma1, kuk, Lam, Lkb1, Pde6, pk, Rab1, Rab11, Ras85D, temp, Vang

Gene set: protein prenylation (GO:0018342)
